Melanoma-associated antigen C2 (MAGEC2)
Therapeutic Target Database, clinical trial target

Gene: MAGEC2
Synonyms: MAGEE1 antigen; MAGEE1; MAGEC2 antigen; MAGE-E1 antigen; MAGE-C2 antigen; Hepatocellular carcinomaassociated antigen 587; Hepatocellular carcinoma-associated antigen 587; HCA587; Cancer/testis antigen 10; CT10
Class: Melanoma associated antigen
Function: In vitro enhances ubiquitin ligase activity of TRIM28 and stimulates p53/TP53 ubiquitination in presence of Ubl-conjugating enzyme UBE2H leading to p53/TP53 degradation. Proposed to act through recruitment and/or stabilization of the Ubl-conjugating enzymes (E2) at the E3:substrate complex. Proposed to enhance ubiquitin ligase activity of RING-type zinc finger-containing E3 ubiquitin-protein ligases.

Drugs by highest clinical status
Phase 1/2: CV-9201
